Organism: Rattus norvegicus
Source: PTMsigDB
Category: kinase substrate sites curated by PhosphoSitePlus

Substrates and sites (1):
- P06494: Y1250; Y1223; Y1198; Y1224; Y1141

Kinase: HER2/Erbb2
